MCM2 (Homo sapiens): relations recorded in curated interaction databases (part 2 of 2)

MCM2 interacts with MAP3K7 (BioGRID) [PMID 25963833]; MAPK1 (BioGRID) [PMID 25963833]; MAPK3 (BioGRID) [PMID 25963833]; MARS1 (BioGRID) [PMID 25963833]; MAT2A (BioGRID) [PMID 25963833]; MAT2B (BioGRID) [PMID 25963833]; MATR3 (BioGRID) [PMID 35831314]; MBD1 (BioGRID) [PMID 25963833]; MCM10 (BIND/IntAct/BioGRID/HPRD) [PMID 15232106]; MCM3 (BIND/IntAct/DIP/BioGRID/HPRD) [PMID 8798650, 12614612, 15232106, 15236977, 16899510, 16902406 and 14 more]; MCM4 (IntAct/DIP/BioGRID/HPRD) [PMID 8798650, 10567526, 12614612, 12694531, 16899510, 16902406 and 11 more]; MCM5 (BIND/IntAct/DIP/BioGRID/HPRD) [PMID 8798650, 11248027, 12614612, 15232106, 15236977, 16899510 and 11 more]; MCM6 (BIND/IntAct/DIP/BioGRID/HPRD) [PMID 8798650, 10567526, 12207017, 12614612, 12694531, 15236977 and 19 more]; MCM7 (BIND/IntAct/DIP/BioGRID/HPRD) [PMID 8798650, 9099751, 10567526, 10748114, 12207017, 12614612 and 18 more]; MCMBP (IntAct/BioGRID) [PMID 22540012, 24299456, 25036637, 25963833, 33961781, 35831314]; MCPH1 (BioGRID) [PMID 19525936]; ME2 (BioGRID) [PMID 25963833]; MEN1 (BioGRID) [PMID 35850772]; MGMT (BioGRID) [PMID 16226712]; MGST3 (BioGRID) [PMID 25963833]; MIF (BioGRID) [PMID 25963833, 35271311]; MKI67 (BioGRID) [PMID 25963833]; MLEC (BioGRID) [PMID 25963833]; MMS19 (BioGRID) [PMID 25963833]; MMS22L (BioGRID) [PMID 21055985, 33961781].
MCM2 interacts with MOB3C (BioGRID) [PMID 37536630]; MOB4 (IntAct/BioGRID) [PMID 16169070]; MOGS (BioGRID) [PMID 25963833]; MORF4L1 (IntAct) [PMID 20808282]; MORF4L2 (IntAct) [PMID 20808282]; MPP3 (IntAct/BioGRID/HPRD) [PMID 16169070]; MRE11 (IntAct) [PMID 20808282]; MRPL49 (BioGRID) [PMID 25963833]; MSN (BioGRID) [PMID 25963833]; MTAP (BioGRID) [PMID 25963833]; MTCH2 (BioGRID) [PMID 25963833]; MTHFD1 (BioGRID) [PMID 25963833]; MTPN (BioGRID) [PMID 25963833]; MUC16 (BioGRID) [PMID 25963833]; MVP (BioGRID) [PMID 25963833]; MYC (BioGRID) [PMID 29467282, 36424410]; MYH1 (BioGRID) [PMID 25963833]; MYH14 (BioGRID) [PMID 25963833]; MYH2 (BioGRID) [PMID 25963833]; MYH4 (BioGRID) [PMID 25963833]; MYH6 (BioGRID) [PMID 25963833]; MYH8 (BioGRID) [PMID 25963833]; MYH9 (BioGRID) [PMID 25963833]; MYL12A (BioGRID) [PMID 25963833]; MYL12B (BioGRID) [PMID 25963833].
MCM2 interacts with MYL6 (BioGRID) [PMID 25963833]; MYL9 (BioGRID) [PMID 25963833]; MYO3A (BioGRID) [PMID 25963833]; MYO9A (BioGRID) [PMID 25963833]; MYO9B (BioGRID) [PMID 25963833]; MYPN (BioGRID) [PMID 25963833]; NAA40 (IntAct/BioGRID) [PMID 28514442, 33961781]; NACA (BioGRID) [PMID 25963833]; NANOG (BioGRID) [PMID 26687479]; NAP1L1 (BioGRID) [PMID 25963833]; NARS1 (BioGRID) [PMID 25963833]; NBR1 (BioGRID) [PMID 33545068]; NCCRP1 (BioGRID) [PMID 25963833]; NCL (BioGRID) [PMID 22863883, 25963833]; NCLN (BioGRID) [PMID 25963833]; NDUFS1 (BioGRID) [PMID 25963833]; NEB (BioGRID) [PMID 25963833]; NEFM (BioGRID) [PMID 25963833]; NEU2 (BioGRID) [PMID 25963833]; NEUROG1 (BioGRID) [PMID 25963833]; NFATC2 (BioGRID) [PMID 27637333]; NKX2-1 (BioGRID) [PMID 28192407]; NME1 (BioGRID) [PMID 25963833]; NME2 (BioGRID) [PMID 25963833]; NMT1 (BioGRID) [PMID 25963833].
MCM2 interacts with NOLC1 (BioGRID) [PMID 25963833]; NOM1 (BioGRID) [PMID 25963833]; NOSIP (BioGRID) [PMID 25963833]; NPLOC4 (BioGRID) [PMID 25963833]; NPM1 (BioGRID) [PMID 25963833]; NPM3 (BioGRID) [PMID 25963833]; NR2C2 (BioGRID) [PMID 30463901]; NT5DC2 (BioGRID) [PMID 25963833]; NTRK1 (BioGRID) [PMID 25921289]; NUAK1 (IntAct/BioGRID) [PMID 32707033]; NUDT16L1 (BioGRID) [PMID 25963833]; NUMA1 (BioGRID) [PMID 35271311]; NUP62 (BioGRID) [PMID 25963833]; OAS3 (IntAct/BioGRID) [PMID 30833792]; OBSL1 (BioGRID) [PMID 24711643]; OCIAD2 (BioGRID) [PMID 25963833]; OGFOD1 (BioGRID) [PMID 35831314]; OPA1 (BioGRID) [PMID 25963833]; ORC1 (BioGRID/HPRD) [PMID 12614612]; ORC2 (BIND/IntAct/BioGRID/HPRD) [PMID 12614612, 15232106, 20808282]; ORC4 (BioGRID/HPRD) [PMID 12614612]; ORC5 (BIND/IntAct/BioGRID/HPRD) [PMID 12614612, 15232106]; ORC6 (BIND/IntAct/BioGRID/HPRD) [PMID 15232106]; P2RX4 (IntAct/BioGRID) [PMID 21988832]; P4HB (BioGRID) [PMID 25963833].
MCM2 interacts with PA2G4 (BioGRID) [PMID 25963833]; PABPC1 (BioGRID) [PMID 25963833]; PABPC3 (BioGRID) [PMID 25963833]; PABPC4 (BioGRID) [PMID 25963833]; PAICS (BioGRID) [PMID 25963833]; PALLD (BioGRID) [PMID 25963833]; PARK7 (BioGRID) [PMID 25963833]; PARP1 (BioGRID) [PMID 35271311]; PCBP1 (BioGRID) [PMID 25963833]; PCBP2 (BioGRID) [PMID 25963833]; PCMT1 (BioGRID) [PMID 25963833]; PCNA (DIP/BioGRID) [PMID 21149733, 32900933]; PDCD6 (BioGRID) [PMID 25963833]; PDIA3 (BioGRID) [PMID 25963833]; PDIA4 (BioGRID) [PMID 35831314]; PDIA6 (BioGRID) [PMID 25963833]; PFDN2 (BioGRID) [PMID 25963833]; PFKP (BioGRID) [PMID 25963833]; PFN1 (BioGRID) [PMID 25963833]; PFN2 (BioGRID) [PMID 25963833]; PGK1 (BioGRID) [PMID 25963833, 30392930]; PHACTR3 (BioGRID) [PMID 25963833]; PHB1 (BioGRID) [PMID 19377303]; PHB2 (BioGRID) [PMID 25963833]; PHC2 (IntAct/BioGRID/HPRD) [PMID 16169070].
MCM2 interacts with PHF5A (BioGRID) [PMID 25963833]; PHGDH (BioGRID) [PMID 25963833]; PICALM (BioGRID) [PMID 25963833]; PINK1 (BioGRID) [PMID 31300519]; PIP (BioGRID) [PMID 25963833]; PKM (BioGRID) [PMID 25963833]; PKP1 (BioGRID) [PMID 25963833]; PKP4 (BioGRID) [PMID 25963833]; PLEC (BioGRID) [PMID 25963833]; PLEKHA4 (BioGRID) [PMID 31091453]; PLEKHH3 (BioGRID) [PMID 25963833]; PLK1 (IntAct/BioGRID/HPRD) [PMID 15654075, 27173435]; PLPBP (BioGRID) [PMID 25963833]; PNP (BioGRID) [PMID 25963833]; POC5 (IntAct/BioGRID) [PMID 26638075]; POLA1 (BioGRID) [PMID 11259605]; POLDIP2 (BioGRID) [PMID 25963833]; POLR2A (BioGRID) [PMID 10454562]; PPIA (BioGRID) [PMID 25963833]; PPIB (BioGRID) [PMID 25963833]; PPP2R1A (BioGRID) [PMID 25963833]; PPP2R2A (BioGRID) [PMID 25963833]; PPP2R2B (BioGRID) [PMID 25963833]; PPP2R2D (BioGRID) [PMID 25963833]; PPP2R5A (BioGRID) [PMID 25963833].
MCM2 interacts with PPP2R5C (BioGRID) [PMID 25963833]; PPP2R5D (BioGRID) [PMID 25963833]; PPP4C (BioGRID) [PMID 35831314]; PPP4R2 (IntAct/BioGRID) [PMID 27173435]; PPP4R3A (IntAct/BioGRID) [PMID 27173435, 35831314]; PRDM8 (BioGRID) [PMID 25963833]; PRDX1 (BioGRID) [PMID 25963833]; PRDX2 (BioGRID) [PMID 25963833]; PRDX3 (BioGRID) [PMID 25963833]; PRKAA1 (BioGRID) [PMID 25963833]; PRKAG1 (IntAct/BioGRID) [PMID 20562859]; PRKDC (IntAct/BioGRID) [PMID 20808282, 25963833]; PRKN (BioGRID) [PMID 32929329, 35256949, 35509820]; PRKRIP1 (BioGRID) [PMID 35831314]; PRMT1 (BioGRID) [PMID 25963833]; PRRC1 (BioGRID) [PMID 22863883]; PRSS16 (BioGRID) [PMID 25963833]; PRSS3 (BioGRID) [PMID 25963833]; PSMA7 (BioGRID) [PMID 25963833]; PSMA8 (BioGRID) [PMID 25963833]; PSMB1 (BioGRID) [PMID 25963833]; PSMB2 (BioGRID) [PMID 25963833]; PSMB3 (BioGRID) [PMID 25963833]; PSMB5 (BioGRID) [PMID 25963833]; PSMB6 (BioGRID) [PMID 25963833].
MCM2 interacts with PSMD2 (BioGRID) [PMID 25963833]; PSMD3 (BioGRID) [PMID 25963833]; PSME1 (BioGRID) [PMID 25963833]; PSME2 (BioGRID) [PMID 25963833]; PTBP1 (BioGRID) [PMID 25963833]; PTCD1 (BioGRID) [PMID 25963833]; PTEN (BioGRID) [PMID 31685992]; PTER (BioGRID) [PMID 25963833]; PTGES3 (BioGRID) [PMID 25963833]; PUF60 (BioGRID) [PMID 25963833]; PYGB (BioGRID) [PMID 25963833]; PYGL (BioGRID) [PMID 25963833]; PYGM (BioGRID) [PMID 25963833]; PYHIN1 (IntAct/BioGRID) [PMID 25665578]; QARS1 (BioGRID) [PMID 25963833]; QSOX1 (BioGRID) [PMID 25963833]; RAB21 (BioGRID) [PMID 25963833]; RACK1 (BioGRID) [PMID 25963833]; RAD21 (BioGRID) [PMID 22145905]; RAD50 (IntAct) [PMID 20808282]; RAD52 (BioGRID/HPRD) [PMID 15766559]; RANBP2 (BioGRID) [PMID 25963833]; RARA (BioGRID) [PMID 25963833]; RARS1 (BioGRID) [PMID 25963833]; RBBP4 (BioGRID) [PMID 33961781].
MCM2 interacts with RBM14 (BioGRID) [PMID 25963833]; RBM3 (BioGRID) [PMID 25963833]; RBM39 (BioGRID) [PMID 28302793]; RBMX (BioGRID) [PMID 25963833]; RBMXL1 (BioGRID) [PMID 25963833]; RCC2 (BioGRID) [PMID 25963833]; RCN2 (BioGRID) [PMID 25963833]; RECQL4 (BioGRID) [PMID 19696745, 29229926]; RELCH (IntAct/BioGRID) [PMID 27173435]; RGPD1 (BioGRID) [PMID 25963833]; RGPD2 (BioGRID) [PMID 25963833]; RGPD3 (BioGRID) [PMID 25963833]; RGPD4 (BioGRID) [PMID 25963833]; RGPD5 (BioGRID) [PMID 25963833]; RGPD6 (BioGRID) [PMID 25963833]; RGPD8 (BioGRID) [PMID 25963833]; RGS7BP (BioGRID) [PMID 25963833]; RNF126 (BioGRID) [PMID 26508657]; RNF213 (BioGRID) [PMID 25963833]; RNGTT (BioGRID) [PMID 28675297]; RNH1 (BioGRID) [PMID 25963833]; RNMT (BioGRID) [PMID 25963833]; RPA1 (BioGRID/HPRD) [PMID 12614612, 25963833]; RPA2 (BioGRID/HPRD) [PMID 12614612]; RPA3 (BioGRID/HPRD) [PMID 12614612].
MCM2 interacts with RPL10 (BioGRID) [PMID 25963833]; RPL10A (BioGRID) [PMID 25963833]; RPL10L (BioGRID) [PMID 25963833]; RPL11 (BioGRID) [PMID 25963833]; RPL12 (BioGRID) [PMID 25963833]; RPL13 (BioGRID) [PMID 25963833]; RPL13A (BioGRID) [PMID 25963833]; RPL15 (BioGRID) [PMID 25963833]; RPL17 (BioGRID) [PMID 25963833]; RPL18 (BioGRID) [PMID 25963833]; RPL18A (BioGRID) [PMID 25963833]; RPL22 (BioGRID) [PMID 25963833]; RPL22L1 (BioGRID) [PMID 25963833]; RPL23 (BioGRID) [PMID 25963833]; RPL23A (BioGRID) [PMID 25963833]; RPL24 (BioGRID) [PMID 25963833]; RPL26 (BioGRID) [PMID 25963833]; RPL26L1 (BioGRID) [PMID 25963833]; RPL27 (BioGRID) [PMID 25963833]; RPL27A (BioGRID) [PMID 25963833]; RPL28 (BioGRID) [PMID 25963833]; RPL3 (BioGRID) [PMID 25963833]; RPL30 (BioGRID) [PMID 25963833]; RPL31 (BioGRID) [PMID 25963833]; RPL32 (BioGRID) [PMID 25963833].
MCM2 interacts with RPL34 (BioGRID) [PMID 25963833]; RPL35A (BioGRID) [PMID 25963833]; RPL37A (BioGRID) [PMID 25963833]; RPL38 (BioGRID) [PMID 25963833]; RPL5 (BioGRID) [PMID 25963833]; RPL7 (BioGRID) [PMID 25963833]; RPL7A (BioGRID) [PMID 25963833]; RPL9 (BioGRID) [PMID 25963833]; RPL9P7 (BioGRID) [PMID 25963833]; RPL9P8 (BioGRID) [PMID 25963833]; RPLP0 (BioGRID) [PMID 25963833]; RPLP0P6 (BioGRID) [PMID 25963833]; RPLP2 (BioGRID) [PMID 25963833]; RPN1 (BioGRID) [PMID 25963833]; RPN2 (BioGRID) [PMID 25963833]; RPS10 (BioGRID) [PMID 25963833]; RPS11 (BioGRID) [PMID 25963833]; RPS12 (BioGRID) [PMID 25963833]; RPS13 (BioGRID) [PMID 25963833]; RPS14 (BioGRID) [PMID 25963833]; RPS15A (BioGRID) [PMID 25963833]; RPS16 (BioGRID) [PMID 25963833]; RPS17 (BioGRID) [PMID 25963833]; RPS18 (BioGRID) [PMID 25963833]; RPS19 (BioGRID) [PMID 25963833].
MCM2 interacts with RPS20 (BioGRID) [PMID 25963833]; RPS23 (BioGRID) [PMID 25963833]; RPS25 (BioGRID) [PMID 25963833]; RPS26 (BioGRID) [PMID 25963833]; RPS26P11 (BioGRID) [PMID 25963833]; RPS27 (BioGRID) [PMID 25963833]; RPS27A (BioGRID) [PMID 25963833]; RPS27L (BioGRID) [PMID 25963833]; RPS28 (BioGRID) [PMID 25963833]; RPS29 (BioGRID) [PMID 25963833]; RPS3 (BioGRID) [PMID 25963833]; RPS3A (BioGRID) [PMID 25963833]; RPS4X (IntAct/BioGRID/HPRD) [PMID 16169070, 25963833]; RPS5 (BioGRID) [PMID 25963833]; RPS7 (BioGRID) [PMID 25963833]; RPS8 (BioGRID) [PMID 25963833]; RPS9 (BioGRID) [PMID 25963833]; RPSA (BioGRID) [PMID 25963833]; RPSA2 (BioGRID) [PMID 25963833]; RRM2B (BioGRID) [PMID 25963833]; RSF1 (BioGRID) [PMID 25963833]; RTRAF (BioGRID) [PMID 25963833]; RUVBL1 (IntAct) [PMID 20808282]; RUVBL2 (IntAct) [PMID 20808282]; S100A11 (BioGRID) [PMID 25963833].
MCM2 interacts with S100A14 (BioGRID) [PMID 25963833]; S100A3 (BioGRID) [PMID 25963833]; S100A8 (BioGRID) [PMID 25963833]; S100A9 (BioGRID) [PMID 25963833]; SAP130 (BioGRID) [PMID 35831314]; SARS1 (BioGRID) [PMID 25963833]; SBNO1 (IntAct/BioGRID) [PMID 27173435]; SBSN (BioGRID) [PMID 25963833]; SCFD1 (BioGRID) [PMID 25963833]; SCYL1 (BioGRID) [PMID 35831314]; SDF2L1 (BioGRID) [PMID 25963833]; SEC11A (BioGRID) [PMID 25963833]; SEC13 (BioGRID) [PMID 25963833]; SEC16A (BioGRID) [PMID 25963833]; SEC22B (BioGRID) [PMID 25963833]; SEC23A (BioGRID) [PMID 25963833]; SEC23B (BioGRID) [PMID 25963833]; SEC24B (BioGRID) [PMID 25963833]; SEMA3A (HPRD) [PMID 12614612]; SERBP1 (BioGRID) [PMID 25963833]; SERPINA5 (IntAct) [PMID 24388360]; SERPINB1 (BioGRID) [PMID 25963833]; SERPINB12 (BioGRID) [PMID 25963833]; SERPINB3 (BioGRID) [PMID 25963833]; SERPINB6 (BioGRID) [PMID 25963833].
MCM2 interacts with SERPINB8 (BioGRID) [PMID 25963833]; SERPINB9 (BioGRID) [PMID 25963833]; SERPINH1 (BioGRID) [PMID 25963833]; SET (BioGRID) [PMID 25963833]; SF3A1 (IntAct/BioGRID) [PMID 27173435]; SF3B1 (BioGRID) [PMID 22939629, 26344197]; SF3B2 (BioGRID) [PMID 35831314]; SFN (BioGRID) [PMID 25963833]; SFPQ (BioGRID) [PMID 25963833]; SIAH1 (BioGRID) [PMID 25963833]; SIAH2 (BioGRID) [PMID 25963833]; SIK1 (BioGRID) [PMID 27592030]; SIRT6 (BioGRID) [PMID 33961781, 34244565]; SKP1 (BioGRID) [PMID 25963833]; SLC17A4 (BioGRID) [PMID 25963833]; SLC1A5 (BioGRID) [PMID 25963833]; SLC22A17 (BioGRID) [PMID 25963833]; SLC25A1 (BioGRID) [PMID 25963833]; SLC25A11 (BioGRID) [PMID 25963833]; SLC25A13 (BioGRID/HPRD) [PMID 16169070, 25963833]; SLC25A3 (BioGRID) [PMID 25963833]; SLC25A4 (BioGRID) [PMID 25963833]; SLC25A5 (BioGRID) [PMID 25963833]; SLC25A6 (BioGRID) [PMID 25963833]; SLC3A2 (BioGRID) [PMID 25963833].
MCM2 interacts with SMC1A (IntAct/BioGRID) [PMID 27173435]; SMC3 (IntAct/BioGRID) [PMID 27173435]; SMC4 (BioGRID) [PMID 35831314]; SMTNL2 (BioGRID) [PMID 25963833]; SNCA (BioGRID) [PMID 36634849]; SND1 (BioGRID) [PMID 25963833]; SNF8 (IntAct/BioGRID) [PMID 19819239]; SNRNP200 (BioGRID) [PMID 25963833]; SNRNP27 (BioGRID) [PMID 25963833]; SNRPA1 (BioGRID) [PMID 25963833]; SNRPD2 (BioGRID) [PMID 25963833]; SNRPD3 (BioGRID) [PMID 25963833]; SNU13 (BioGRID) [PMID 25963833]; SNX1 (BioGRID) [PMID 25963833]; SNX33 (BioGRID) [PMID 25963833]; SNX9 (BioGRID) [PMID 25963833]; SOD1 (IntAct/BioGRID) [PMID 29128334]; SOX4 (IntAct/BioGRID) [PMID 27173435]; SPAG9 (IntAct/BioGRID) [PMID 27173435]; SPATS2L (BioGRID) [PMID 25963833]; SPCS2 (BioGRID) [PMID 25963833]; SPCS3 (BioGRID) [PMID 25963833]; SPIN1 (BioGRID) [PMID 26186194]; SPIN2B (IntAct/BioGRID) [PMID 26186194, 28514442, 33961781]; SPRTN (BioGRID) [PMID 27871366].
MCM2 interacts with SRP14 (BioGRID) [PMID 25963833]; SRP68 (BioGRID) [PMID 25963833]; SRP72 (BioGRID) [PMID 25963833]; SRRT (BioGRID) [PMID 35831314]; SRSF10 (BioGRID) [PMID 34316707]; SRSF3 (BioGRID) [PMID 25963833]; SSR4 (BioGRID) [PMID 25963833]; SSRP1 (IntAct/BioGRID/HPRD) [PMID 16902406, 21055985, 24981860, 28514442, 33961781, 35271311]; STAU1 (BioGRID) [PMID 25963833, 30948266]; STIP1 (BioGRID) [PMID 25963833, 33239621]; STK39 (BioGRID) [PMID 25963833]; STYX (BioGRID) [PMID 28675297]; SUB1 (BioGRID) [PMID 25963833]; SUPT16H (BioGRID) [PMID 24981860, 33961781]; SUZ12 (BioGRID) [PMID 27634302]; SYCP1 (BioGRID) [PMID 25963833]; SYNCRIP (IntAct/BioGRID) [PMID 20808282, 25963833]; SYNE1 (BioGRID) [PMID 25963833]; SYNE2 (BioGRID) [PMID 25963833]; TAB1 (BioGRID) [PMID 25963833]; TAB2 (BioGRID) [PMID 25963833]; TAF15 (BioGRID) [PMID 25963833]; TAGLN2 (BioGRID) [PMID 25963833]; TARDBP (BioGRID) [PMID 25963833]; TARS1 (BioGRID) [PMID 25963833].
MCM2 interacts with TBK1 (BioGRID) [PMID 25963833]; TBKBP1 (BioGRID) [PMID 25963833]; TBP (BioGRID/HPRD) [PMID 12392551]; TBRG4 (BioGRID) [PMID 25963833]; TCEA1 (BioGRID) [PMID 10454562]; TCEA2 (BioGRID) [PMID 12392551]; TCHH (BioGRID) [PMID 25963833]; TCP1 (BioGRID) [PMID 25963833]; TCP11L1 (BioGRID) [PMID 25963833]; TDRD15 (BioGRID) [PMID 25963833]; TDRD5 (BioGRID) [PMID 25963833]; TERF1 (IntAct/BioGRID) [PMID 21044950]; TERF2IP (IntAct/BioGRID) [PMID 21044950]; TFG (BioGRID) [PMID 25963833]; TGM1 (BioGRID) [PMID 25963833]; TGM2 (BioGRID) [PMID 25963833]; TGM3 (BioGRID) [PMID 25963833]; TIMELESS (BioGRID) [PMID 21573113, 33961781]; TIMM23 (BioGRID) [PMID 25963833]; TIMM23B (BioGRID) [PMID 25963833]; TIMM50 (BioGRID) [PMID 25963833]; TIPARP (BioGRID) [PMID 35439318]; TIPIN (BioGRID) [PMID 26186194, 33961781]; TJP1 (BioGRID) [PMID 35831314]; TJP2 (BioGRID) [PMID 35831314].
MCM2 interacts with TKT (BioGRID) [PMID 25963833]; TLK2 (BioGRID) [PMID 24981860]; TLN1 (BioGRID) [PMID 25963833]; TMCO1 (BioGRID) [PMID 25963833]; TMEM109 (BioGRID) [PMID 25963833]; TMEM33 (BioGRID) [PMID 25963833]; TNIP2 (BioGRID) [PMID 27609421]; TNKS1BP1 (BioGRID) [PMID 25963833]; TNS4 (BioGRID) [PMID 25963833]; TOMM70 (BioGRID) [PMID 25963833]; TONSL (IntAct/BioGRID) [PMID 21055984, 21055985, 21113133, 33961781]; TOP1 (BioGRID) [PMID 35271311]; TP53 (BioGRID) [PMID 32807901]; TPI1 (BioGRID) [PMID 25963833]; TPM3 (BioGRID) [PMID 25963833]; TPM4 (BioGRID) [PMID 25963833]; TPP1 (BioGRID) [PMID 25963833]; TPR (BioGRID) [PMID 25963833]; TRAIP (BioGRID) [PMID 27462463]; TRAPPC5 (BioGRID) [PMID 25963833]; TRDN (HPRD) [PMID 10523313]; TRIM24 (BioGRID) [PMID 30479348]; TRIM25 (BioGRID) [PMID 25963833]; TRIM28 (BioGRID) [PMID 29955894]; TRIM32 (BioGRID) [PMID 25963833].
MCM2 interacts with TRIM33 (BioGRID) [PMID 36261009]; TRIM67 (BioGRID) [PMID 36215168]; TTBK2 (BioGRID) [PMID 25963833]; TTC39B (BioGRID) [PMID 25963833]; TTN (BioGRID) [PMID 25963833]; TUBA1A (BioGRID) [PMID 25963833]; TUBA1C (BioGRID) [PMID 25963833]; TUBA3C (BioGRID) [PMID 25963833]; TUBA3E (BioGRID) [PMID 25963833]; TUBA4A (BioGRID) [PMID 25963833]; TUBA4B (BioGRID) [PMID 25963833]; TUBB (BioGRID) [PMID 25963833]; TUBB2A (BioGRID) [PMID 25963833]; TUBB2B (BioGRID) [PMID 25963833]; TUBB3 (BioGRID) [PMID 25963833]; TUBB4A (BioGRID) [PMID 25963833]; TUBB4B (BioGRID) [PMID 25963833]; TUBB6 (BioGRID) [PMID 25963833]; TUFM (BioGRID) [PMID 25963833]; TXN (BioGRID) [PMID 25963833]; TXNDC16 (IntAct/BioGRID) [PMID 22119785]; U2AF2 (BioGRID) [PMID 25963833]; UBA5 (IntAct/BioGRID) [PMID 20562859]; UBA52 (BioGRID) [PMID 25963833]; UBB (BioGRID) [PMID 25963833].
MCM2 interacts with UBBP4 (BioGRID) [PMID 25963833]; UBC (BioGRID) [PMID 25963833]; UBE2D1 (BioGRID) [PMID 25963833]; UBE2D2 (BioGRID) [PMID 25963833]; UBE2D3 (BioGRID) [PMID 25963833]; UBE2D4 (BioGRID) [PMID 25963833]; UBE2L3 (BioGRID) [PMID 25963833]; UBE2L6 (BioGRID) [PMID 25963833]; UBE2M (BioGRID) [PMID 28581483]; UBE2O (BioGRID) [PMID 36273042]; UBN1 (BioGRID) [PMID 24981860]; UBN2 (BioGRID) [PMID 24981860]; UBR4 (BioGRID) [PMID 25963833]; UBR5 (BioGRID) [PMID 31586398]; UBXN1 (BioGRID) [PMID 25963833]; UGP2 (BioGRID) [PMID 25963833]; UPP1 (BioGRID) [PMID 25963833]; UQCRC1 (BioGRID) [PMID 25963833]; USP15 (IntAct/BioGRID) [PMID 27173435]; USP17L1 (BioGRID) [PMID 25963833]; USP17L5 (BioGRID) [PMID 25963833]; USP9X (BioGRID) [PMID 25963833]; UTRN (BioGRID) [PMID 25963833]; VAPA (BioGRID) [PMID 25963833]; VCAM1 (IntAct/BioGRID) [PMID 19738201, 22623428].
MCM2 interacts with VCP (BioGRID) [PMID 25963833, 35562734]; VIM (BioGRID) [PMID 25963833]; VIRMA (BioGRID) [PMID 29507755]; VSIG8 (BioGRID) [PMID 25963833]; VTA1 (BioGRID) [PMID 35831314]; WDHD1 (BioGRID) [PMID 35831314]; WEE1 (IntAct/BioGRID) [PMID 27173435]; XBP1 (BioGRID) [PMID 25963833]; XPO1 (BioGRID) [PMID 25963833]; XRCC5 (BioGRID) [PMID 25963833]; XRCC6 (BioGRID) [PMID 25963833]; XRN2 (BioGRID) [PMID 25963833]; YARS1 (BioGRID) [PMID 25963833]; YTHDF1 (BioGRID) [PMID 25963833]; YTHDF2 (BioGRID) [PMID 25963833]; YTHDF3 (BioGRID) [PMID 25963833]; YWHAB (BioGRID) [PMID 25963833]; YWHAE (BioGRID) [PMID 25963833]; YWHAG (BioGRID) [PMID 25963833]; YWHAH (BioGRID) [PMID 25963833]; YWHAQ (BioGRID) [PMID 25963833]; YWHAZ (BioGRID) [PMID 25963833]; ZDHHC5 (IntAct) [PMID 31402609]; ZFP69B (BioGRID) [PMID 25963833]; ZNF142 (BioGRID) [PMID 25963833].
MCM2 interacts with ZNF217 (BioGRID) [PMID 35831314]; ZNF263 (BioGRID) [PMID 32051553]; ZNF318 (BioGRID) [PMID 25963833]; ZRANB1 (BioGRID) [PMID 35944360].
MCM2 is in a complex with BANF2 (CORUM) [PMID 17620012]; C1QBP (CORUM) [PMID 17620012]; EMD (CORUM) [PMID 17620012]; H1-1 (CORUM) [PMID 17620012]; H3C1 (CORUM) [PMID 17620012, 26186914]; H3C10 (CORUM) [PMID 17620012, 26186914]; H3C11 (CORUM) [PMID 17620012, 26186914]; H3C12 (CORUM) [PMID 17620012, 26186914]; H3C2 (CORUM) [PMID 17620012, 26186914]; H3C3 (CORUM) [PMID 17620012, 26186914]; H3C4 (CORUM) [PMID 17620012, 26186914]; H3C6 (CORUM) [PMID 17620012, 26186914]; H3C7 (CORUM) [PMID 17620012, 26186914]; H3C8 (CORUM) [PMID 17620012, 26186914]; H4C1 (CORUM) [PMID 26186914]; H4C11 (CORUM) [PMID 26186914]; H4C12 (CORUM) [PMID 26186914]; H4C13 (CORUM) [PMID 26186914]; H4C14 (CORUM) [PMID 26186914]; H4C15 (CORUM) [PMID 26186914]; H4C16 (CORUM) [PMID 26186914]; H4C2 (CORUM) [PMID 26186914]; H4C3 (CORUM) [PMID 26186914]; H4C4 (CORUM) [PMID 26186914]; H4C5 (CORUM) [PMID 26186914].
MCM2 is in a complex with H4C6 (CORUM) [PMID 26186914]; H4C8 (CORUM) [PMID 26186914]; H4C9 (CORUM) [PMID 26186914]; HNRNPU (CORUM) [PMID 17620012]; LMNA (CORUM) [PMID 17620012]; LMNB1 (CORUM) [PMID 17620012]; MCM3 (IntAct/CORUM) [PMID 8798650, 14681455, 15108800, 15928711]; MCM4 (IntAct/CORUM) [PMID 8798650, 9305914, 14681455, 15108800, 15928711, 17620012]; MCM5 (IntAct/CORUM) [PMID 8798650, 14681455, 15108800, 15928711]; MCM6 (IntAct/CORUM) [PMID 8798650, 9305914, 14681455, 15108800, 15448696, 15928711 and 1 more]; MCM7 (IntAct/CORUM) [PMID 8798650, 9305914, 14681455, 15108800, 15448696, 15928711]; NMI (CORUM) [PMID 17620012]; RB1 (CORUM) [PMID 17620012]; RBL2 (CORUM) [PMID 17620012]; SAP130 (CORUM) [PMID 17620012]; SRSF1 (CORUM) [PMID 26186914].